Organism: Canis lupus familiaris
Source: Gene Ontology annotations
Aspect: biological process
Evidence codes: IEA electronic annotation

Genes annotated directly (2):
- HAVCR2 (hepatitis A virus cellular receptor 2): involved in, IEA
- MAPKBP1 (mitogen-activated protein kinase binding protein 1): involved in, IEA

GO term: negative regulation of defense response to bacterium
Any process that stops, prevents or reduces the frequency, rate or extent of defense response to bacterium.
Identifier: GO:1900425
Synonyms: down regulation of defence response to bacteria; down regulation of defence response to bacterium; down regulation of defense response to bacteria; down regulation of defense response to bacterium; down-regulation of defence response to bacteria; down-regulation of defence response to bacterium
Parent terms: is a negative regulation of response to biotic stimulus; is a negative regulation of defense response; is a negative regulation of response to external stimulus; is a regulation of defense response to bacterium
Regulates: negatively regulates defense response to bacterium
